GO term: protein tyrosine kinase activity
Species: Macaca mulatta
Database: Gene Ontology annotations
Description: Catalysis of the reaction: ATP + a protein tyrosine = ADP + protein tyrosine phosphate.
Identifier: GO:0004713
Synonyms: protein-tyrosine kinase activity
Parent terms: is a protein kinase activity
Child terms with annotated genes: transmembrane receptor protein tyrosine kinase activity (56); non-membrane spanning protein tyrosine kinase activity (44); histone H3Y41 kinase activity (1); histone H2AXY142 kinase activity (1)
Aspect: molecular function
Evidence codes: IBA biological aspect of ancestor; IEA electronic annotation; ISS sequence or structural similarity

Genes annotated directly (3):
- DSTYK (dual serine/threonine and tyrosine protein kinase): enables, IEA; ISS
- EGFR (epidermal growth factor receptor): enables, IEA; ISS
- TYRO3 (TYRO3 protein tyrosine kinase): enables, IEA; ISS

Genes annotated directly: enables, IEA (97):
ALK, AXL, BAZ1B, BLK, BMX, BRAF, BTK, CSF1R, CSK, DDR1, DDR2, DYRK2, EPHA1, EPHA2, EPHA3, EPHA4, EPHA5, EPHA6, EPHA7, EPHA8, EPHB1, EPHB2, EPHB3, EPHB4, ERBB2,
ERBB3, ERBB4, FGFR1, FGFR2, FGFR3, FGR, FLT1, FLT3, FLT4, FRK, FYN, HCK, IGF1R, INSR, INSRR, ITK, JAK1, JAK2, JAK3, KDR, KIT, LCK, LMTK2, LMTK3, LOC114669853,
LTK, LYN, MATK, MERTK, MET, MST1R, MTOR, MUSK, NEK10, NTRK1, NTRK2, NTRK3, OBSCN, PDGFRB, PEAK1, PLK4, PRAG1, PTK2, PTK2B, PTK6, PTK7, RET, RIPK1, RIPK2, ROR1,
ROR2, ROS1, RPS6KA5, RYK, SRC, SRMS, STK16, STYK1, TEC, TEK, TESK1, TESK2, TIE1, TNK2, TP53RK, TTBK1, TTC12, TTN, TWF1, TYK2, YES1, ZNF346

Genes annotated directly: enables, IEA; IBA (7):
- ABL1 (ABL proto-oncogene 1, non-receptor tyrosine kinase)
- CLK3 (CDC like kinase 3)
- CLK4 (CDC like kinase 4)
- FER (FER tyrosine kinase)
- FES (FES proto-oncogene, tyrosine kinase)
- PDGFRA (platelet derived growth factor receptor alpha)
- SYK (spleen associated tyrosine kinase)

Genes annotated directly: enables, IBA; IEA (7):
ABL2, LMTK1, ZAP70, CLK1, WEE2, TNK1, WEE1

Genes annotated directly: enables, IBA (5):
- CLK2 (CDC like kinase 2)
- HIPK1 (homeodomain interacting protein kinase 1)
- HIPK2 (homeodomain interacting protein kinase 2)
- HIPK3 (homeodomain interacting protein kinase 3)
- HIPK4 (homeodomain interacting protein kinase 4)

Further genes annotated to more specific terms (11):
- DYRK1A (dual specificity tyrosine phosphorylation regulated kinase 1A)
- EFEMP1 (EGF containing fibulin extracellular matrix protein 1)
- EIF2AK3 (eukaryotic translation initiation factor 2 alpha kinase 3)
- EPHA10 (EPH receptor A10)
- EPHB6 (EPH receptor B6)
- FGFRL1 (fibroblast growth factor receptor like 1)
- MELK (maternal embryonic leucine zipper kinase)
- NRP1 (neuropilin 1)
- NRP2 (neuropilin 2)
- PDGFRL (platelet derived growth factor receptor like)
- PKDCC (protein kinase domain containing, cytoplasmic)
